Disease: beta-thalassemia major
Species: Danio rerio
Database: Alliance of Genome Resources disease annotations
Description: A beta thalassemia that is characterized by severe anemia and enlarged liver and spleen before 2 years of age.
Identifier: DOID:0080771
Synonyms: beta+ thalassemia, silent allele; beta-E-thalassemia; beta-Knossos-thalassemia; beta-plus-thalassemia; Beta-Showa-Yakushiji Thalassemia; beta-thal/Hb E
Parent terms: is a autosomal recessive disease; is a beta thalassemia
Evidence codes: IEA electronic annotation

Associated genes (3):
- ins (preproinsulin): marker via orthology, IEA based on INS (Hsa)
- insb (preproinsulin b): marker via orthology, IEA based on INS (Hsa)
- pon1 (paraoxonase 1): marker via orthology, IEA based on PON1 (Hsa)
